# droperidol

Organism: Homo sapiens
Source: DSigDB
Evidence: ChEMBL activity

Targets (1):
- CYP2D6 (cytochrome P450 family 2 subfamily D member 6 (gene/pseudogene)): AC50 3162.28 nM; Potency 3162.3 nM
